Disease: AMYOTROPHIC LATERAL SCLEROSIS 6 (disorder)
Species: Homo sapiens
Database: DisGeNET, all sources
UMLS: C1842675
Class: Disease or Syndrome

Score 0.3 or more (1):
- FUS (FUS DNA/RNA binding protein)

Score 0.1 to 0.3 (26):
- ANK3 (ankyrin 3)
- CTNND2 (catenin delta 2)
- ERBB4 (erb-b2 receptor tyrosine kinase 4)
- HOXD10 (homeobox D10)
- IDE (insulin degrading enzyme)
- ITGA9 (integrin subunit alpha 9)
- MOBP (myelin associated oligodendrocyte basic protein)
- OPCML (opioid binding protein/cell adhesion molecule like)
- MASP1 (MBL associated serine protease 1)
- SLC25A12 (solute carrier family 25 member 12)
- INPP4B (inositol polyphosphate-4-phosphatase type II B)
- ABCG1 (ATP binding cassette subfamily G member 1)
- KCNMB2 (potassium calcium-activated channel subfamily M regulatory beta subunit 2)
- OLFM4 (olfactomedin 4)
- UNC13A (unc-13 homolog A)
- SARM1 (sterile alpha and TIR motif containing 1)
- CAMTA1 (calmodulin binding transcription activator 1)
- PSD3 (pleckstrin and Sec7 domain containing 3)
- ZFYVE26 (zinc finger FYVE-type containing 26)
- MEG8 (maternally expressed 8, small nucleolar RNA host gene)
- METTL21A (methyltransferase 21A, HSPA lysine)
- CLVS1 (clavesin 1)
- C9orf72 (C9orf72-SMCR8 complex subunit)
- ADGRD1 (adhesion G protein-coupled receptor D1)
- KRT18P55 (keratin 18 pseudogene 55)
- SLC9A9 (solute carrier family 9 member A9)
